regulation of leukocyte differentiation
Homo sapiens, Harmonizome dataset GO Biological Process Annotations 2015

Any process that modulates the frequency, rate or extent of leukocyte differentiation. (Gene Ontology, GO_1902105)

Link: http://amigo.geneontology.org/amigo/term/GO:1902105
Set type: biological process

Genes (209):
TYROBP ZAP70 ADA SIGLEC15 TFE3 JAK3 STAT5B NFKBID NRARP RASSF2 IL12A IL21 JUN ASXL2 ZC3H8 PCID2 CEBPB INPP4B CD86 FLT3 STAT5A CARTPT CTNNBIP1 PRELID1 MYB
IL27 IFNG CD2 ESRRA RNF41 IL23A LILRB1 APC GAS6 ZNF675 MITF FOXJ1 IL5 BGLAP PGLYRP1 IFNB1 CASP8 CUL4A SLC46A2 ADIPOQ TESPA1 CD27 DCSTAMP CCR1 FAS
SART1 SASH3 IRF1 TNF INHA IL12B NKAP ATP11C LOC102725035 CTLA4 FSHB IL6 TMEM64 CARD11 HOXA7 IL34 ZBTB46 LCK THOC5 GPR55 ITPKB KMT2E OCSTAMP CARMIL2 PNP
IL17A TGFBR2 ZEB1 EGR3 C1QC PRXL2A GPR68 IL36B GATA2 RIPK2 CCL3 TLR4 XBP1 NFAM1 IL20 INHBA TMEM176A ACIN1 IRF7 HLA-G CD46 SOX13 IL12RB1 HAX1 IL36R
CREB1 FSHR ZBTB16 ZBTB1 FOXN1 IL15 PRKCA CLPTM1 IFNL1 IL2 PTPN6 BAD PGLYRP4 IL23R TLR3 LEF1 PGLYRP3 GLI2 PTPN2 LILRB4 SYK LIF LYN DTX1 CA2
RC3H1 CD74 LRRC17 RORC IKZF3 IL4R FBXO7 IL3 SOCS5 TNFSF4 KITLG BCL6 NCKAP1L IL4 IL7R IL7 IFNA2 PPP2R3C TESC CD83 FLT3LG AP3B1 MTOR HLA-DOA RUNX1
SPINK5 TAL1 BMP4 CTNNB1 PPARGC1B PRDM1 TRAF6 IL2RA KLF10 VNN1 NDFIP1 RIPK1 SOD1 NF1 PIK3R1 PRKCZ AP3D1 CCL19 FOXP1 CSF1 TNFSF11 PGLYRP2 SFRP1 SHH HLX
ID2 MAFB FOXP3 ERBB2 CD80 FOS PF4 RAG1 TMEM176B OGT GLI3 IRF4 CYLD TOB2 GATA3 BTK CAMK4 LTF GNAS TNFSF9 RB1 APCS AXL MYC ATP6AP1
HMGB3 IHH CD101 FSTL3 FADD ADAM8 RARA ZFPM1 IKZF1
